Organism: Homo sapiens
Source: Gene Ontology annotations
Aspect: molecular function
Evidence codes: IEA electronic annotation

Genes annotated directly (1):
- BEX3 (brain expressed X-linked 3): enables, IEA

GO term: nerve growth factor receptor binding
Binding to a nerve growth factor receptor.
Identifier: GO:0005163
Synonyms: NGF receptor binding
Parent terms: is a death receptor binding; is a neurotrophin receptor binding
